Impaired distal tactile sensation
Homo sapiens, Human Phenotype Ontology gene annotations

A reduced sense of touch (tactile sensation) on the skin of the distal limbs. This is usually tested with a wisp of cotton or a fine camel's hair brush, by asking patients to say 'now' each time they feel the stimulus.

Identifier: HP:0006937
Synonyms: Decreased distal touch sense; Decreased touch sensation in extremities
Parent terms: is a Distal sensory impairment; is a Impaired tactile sensation

Genes with this phenotype in their diseases (26):
- MTRFR (mitochondrial translation release factor in rescue): hereditary spastic paraplegia 55 (OMIM:615035, 2/2)
- HARS1 (histidyl-tRNA synthetase 1): Autosomal dominant Charcot-Marie-Tooth disease type 2W (ORPHA:488333, occasional)
- DCAF8 (DDB1 and CUL4 associated factor 8): giant axonal neuropathy 2 (OMIM:610100)
- ATL1 (atlastin GTPase 1): Hereditary sensory and autonomic neuropathy type 1 (ORPHA:36386, frequent)
- ATL3 (atlastin GTPase 3): Hereditary sensory and autonomic neuropathy type 1 (ORPHA:36386, frequent)
- GDAP1 (ganglioside induced differentiation associated protein 1): Charcot-Marie-Tooth disease, axonal, with vocal cord paresis, autosomal recessive (OMIM:607706, 9/9); Charcot-Marie-Tooth disease type 4A (ORPHA:99948, frequent)
- RAB7A (RAB7A, member RAS oncogene family): Charcot-Marie-Tooth disease type 2B (OMIM:600882, 1/1)
- DHH (desert hedgehog signaling molecule): 46,XY gonadal dysgenesis-motor and sensory neuropathy syndrome (OMIM:607080, 2/2)
- ADA2 (adenosine deaminase 2): Sneddon syndrome (OMIM:182410, 1/1)
- BSCL2 (BSCL2 lipid droplet biogenesis associated, seipin): hereditary spastic paraplegia 17 (OMIM:270685, 1/1)
- POLG (DNA polymerase gamma, catalytic subunit): sensory ataxic neuropathy, dysarthria, and ophthalmoparesis (OMIM:607459)
- KLHL9 (kelch like family member 9): KLHL9-related early-onset distal myopathy (ORPHA:399081, frequent)
- SPTLC1 (serine palmitoyltransferase long chain base subunit 1): neuropathy, hereditary sensory and autonomic, type 1A (OMIM:162400, 1/1); Hereditary sensory and autonomic neuropathy type 1 (ORPHA:36386, frequent)
- MPV17 (mitochondrial inner membrane protein MPV17): Charcot-Marie-Tooth disease, axonal, type 2EE (OMIM:618400); mitochondrial DNA depletion syndrome 6 (hepatocerebral type) (OMIM:256810, 10/12)
- ATXN1 (ataxin 1): spinocerebellar ataxia type 1 (OMIM:164400, 2/5)
- TWNK (twinkle mtDNA helicase): sensory ataxic neuropathy, dysarthria, and ophthalmoparesis (OMIM:607459)
- BAG3 (BAG cochaperone 3): Charcot-Marie-Tooth disease axonal type 2JJ (OMIM:621095, 6/6)
- ARHGAP19 (Rho GTPase activating protein 19): Charcot-Marie-Tooth disease type 2KK (OMIM:621466, 5/11)
- COX18 (cytochrome c oxidase assembly factor COX18): Charcot-Marie-tooth disease axonal type 2MM (OMIM:621488, 4/4)
- FDXR (ferredoxin reductase): multiple mitochondrial dysfunctions syndrome 9B (OMIM:620887, 1/1)
- PNPT1 (polyribonucleotide nucleotidyltransferase 1): Spinocerebellar ataxia type 25 (ORPHA:101111, frequent)
- VCP (valosin containing protein): Charcot-Marie-Tooth disease type 2Y (OMIM:616687, 5/5)
- NDRG1 (N-myc downstream regulated 1): Charcot-Marie-Tooth disease type 4D (OMIM:601455, 1/1)
- SETX (senataxin): spinocerebellar ataxia, autosomal recessive, with axonal neuropathy 2 (OMIM:606002, 57%)
- SPTLC2 (serine palmitoyltransferase long chain base subunit 2): Hereditary sensory and autonomic neuropathy type 1 (ORPHA:36386, frequent)
- MORC2 (MORC family CW-type zinc finger 2): Charcot-Marie-Tooth disease axonal type 2Z (OMIM:616688, 1/4)
